Organism: Homo sapiens
Source: Comparative Toxicogenomics Database

Marker or mechanism genes (13):
- MIR26A1 (microRNA 26a-1): PMID 35554780
- HIF1A (hypoxia inducible factor 1 subunit alpha): PMID 26073000
- NR0B2 (nuclear receptor subfamily 0 group B member 2): PMID 29382564
- AKR1B1 (aldo-keto reductase family 1 member B): PMID 25304492, 25541468
- HDAC4 (histone deacetylase 4): PMID 35554780
- SLC51B (SLC51 subunit beta): PMID 29382564
- SLC10A2 (solute carrier family 10 member 2): PMID 29382564
- MIR140 (microRNA 140): PMID 32062618
- SLC51A (solute carrier family 51 member A): PMID 29382564
- PON1 (paraoxonase 1): PMID 19003935
- HP (haptoglobin): PMID 19769483
- VEGFA (vascular endothelial growth factor A): PMID 26073000
- ABCC4 (ATP binding cassette subfamily C member 4 (PEL blood group)): PMID 29382564

Therapeutic target genes (1):
- ALDH2 (aldehyde dehydrogenase 2 family member): PMID 23500772

Disease: Diabetes Complications
Identifier: MESH:D048909
